# socket cell development variant

Organism: Caenorhabditis elegans
Source: WormBase phenotype annotations

Any variation in the progression of a socket cell over time, from initial commitment of the cell to a specific fate, to the fully functional differentiated cell compared to control.

Genes whose perturbation gives this phenotype (1):
- lin-26 (Transcription factor lin-26): (allele) WBPaper00002551

Identifier: WBPhenotype:0000951
Parent terms: is a accessory cell development variant
